Organism: Homo sapiens
Source: ChEA3 tissue library, breast
Content: genes co-expressed with the factor in samples of this tissue

Co-expressed genes (300):
MMP20, TCEAL2, NDUFB11P1, GAB1, DLX6, ZFHX4, NHSL1, KLHL38, RP11-537I16.2, PSAPL1, GAPDHP49, HAUS1P3, MTCO2P31, CTB-60E11.12, CAMKMT, TMEFF2, RP11-364B14.3, AC006499.4, ECEL1P1, TUBBP8, SNAI1P1, IGHV3-57, RP11-272J7.6, OR2T1, RP11-726G23.11,
IGKV1OR2-3, MAGEA7P, RP11-586K12.5, CSH1, CTD-3051L14.13, HMHB1, OR51A9P, RP4-775D17.1, AC009948.7, HMGA1P7, BPIFC, RP4-659I19.1, APOL5, FAM166AP9, RP11-282M16.1, CSH2, RP11-615J4.4, RP3-358H7.1, OR51A6P, ZYG11AP1, RP11-745K9.2, RP11-485B17.9, OR51C4P, DPP3P1, TRAV22,
AC006499.5, NANOS2, WFDC5, RP11-145A3.4, CTD-2183H9.7, BTF3L4P1, AQP7P3, AC018880.1, CTD-2224J9.7, CPA1, RP11-944L7.6, PGBDF, SERPINA13P, IFIT1P1, AC092570.3, CRYGC, AC006509.4, ARF4P3, RP11-231P20.6, MAGEB3, KRT18P15, CCND2P1, SMARCE1P2, WDR95P, CELP,
AVP, SKOR1, OR4F21, RPL35P9, RP11-1315F8.2, KRT18P29, CCDC42, MRTFA, RANP7, STK31, ZNF169, RP11-195F19.5, CDX1, RP11-192I24.1, CH17-53B9.4, FAM231C, RP3-431A14.4, OR52J2P, CTD-2299I21.1, RABAC1, DRD5P1, CT47A1, SLC26A9, RP11-14J7.7, RP11-72M10.5,
RP11-63P12.2, TULP4, RP11-598D12.4, RP3-468B3.4, OR4K4P, RP11-374I15.1, TVP23BP1, VN1R7P, FAM166AP2, ST13P6, ZNF534, FERRY3, RP11-460B17.1, DRD5, RP11-326I11.1, RP11-549A6.1, THAP2, BTF3L4P4, NFIB, AC009303.3, CLDN24, SETP21, AQP7P4, CYP2C61P, PRDX3P2,
TGFBR3L, TERF1P3, BNIP3P27, AKNAD1, MEF2AP1, RP11-338O1.3, DMRT3, CASP2, RP11-323K10.1, AC019178.2, DIPK1C, NDUFA5P2, OR10G7, BTBD3, OTUD7A, RP11-454P7.3, IGLV3-29, ANKRD62, DYNLL1P4, RPL14P5, RP11-513D4.3, PRR23D1, RP11-157E21.2, OR5P4P, CREB3L2,
POM121L1P, PRR23D2, AC007016.3, LGR5, RP13-565O16.2, TBC1D3P2, RP11-1006G14.5, SERPINA9, RP11-358D17.1, POM121L8P, ELOCP18, RP11-690I21.1, PPIAP10, ZNF521, RP11-864N7.1, GPR32P1, RP11-529I21.2, CRP, TRIM2, AC013467.1, IPMKP1, GOLGA8T, CNGA4, FAM90A13, CTC-463N11.1,
RP11-521A24.1, RP11-244F12.1, NKX3-2, RP11-598P20.3, FCHO1, BRS3, KRT18P41, RP11-244E17.1, CH17-472G23.1, LGI2, DNAJC19P8, TMEM108, ELK2AP, SMARCC1, KLHDC8A, RP11-386I14.2, MAGEB4, PEX12, OR4A8, PHC1P1, OR5K1, HNRNPA1P43, GNPATP, RP11-277J24.1, RPL5P32,
KRT84, GLIS3, SLC2A6, CLUHP4, PLA2G2C, TRBV4-2, RP11-421N10.1, UNC119, ELK2BP, OXT, LRRTM3, KRTAP5-2, RHO, LRRN1, NHLH2, NCAN, AP000662.9, AC009477.7, FTLP12, HMGB3P10, KCNK17, CTD-2008P7.6, MGAT5, ETV6, HPCAL4,
TRIM53BP, ANGPTL5, MOXD1, KHDC1L, KIAA1143, SLC9C2, SERPINE4P, RP11-1223D19.5, HSPA8P20, MCCD1P1, PUDPP2, NAA16, RP11-266L9.3, OXCT2P1, TMA16, TRBV6-2, H1-1, RAB1C, NLGN1, HIVEP1, OSM, MMP21, BNIP3P42, AC004066.2, U66059.29,
POU3F2, RP11-424E7.3, ALK, SCAF4, OR4D11, TET1, GATAD2B, TM4SF18, THAP5P1, AANAT, TRBV6-3, DHH, RP11-320N7.1, RP11-350D23.4, SUPT16HP1, C10orf71, PIANP, GALP, NRP2, OPALIN, PPRC1, SP9, GAPDHP46, RRN3P2, SFT2D2,
AP000647.3, GML, MTRNR2L6, SIDT1, PIK3IP1, RP11-390M11.1, RP1-19N1.1, SH3D19, OR10G4, MAP2, PHACTR4, ARHGEF9, RP11-157L3.6, DNAH7, TULP3, IL17RA, EEF1GP4, GPR84, SMIM43, CT55, FBL, PLK5, OR52W1, LATS1, ARSLP1

Transcription factor: DLX5 (distal-less homeobox 5)
